Phenotype: posterior cardinal vein
Organism: Danio rerio
Source: ZFIN single-gene phenotypes, by affected structure or process
Aspect: zebrafish anatomy
Continuation of the caudal vein cranial to the anal pore. The cardinal vein splits into a pair of vessels in the cranial trunk, just caudal to the radix of the aorta. The posterior cardinals each empty into the common cardinal vein.
Identifier: ZFA:0000477
Synonyms: axial vein; caudal cardinal veins; PCV; postcardinal vein
Parent terms: is a anatomical entity; is a vein; part of cardinal system; part of trunk vasculature; part of axial blood vessel

Genes whose perturbation gives this phenotype (89):
- ada2b (adenosine deaminase 2b): (decreased amount) y1Tg/y1Tg + CRISPR1-ada2b + CRISPR2-ada2b ZDB-PUB-240523-11
- adgrl2a (adhesion G protein-coupled receptor L2a): (endothelial cell absent) adgrl2a<uto63/uto63>; s843Tg (AB) ZDB-PUB-210929-30; (endothelial cell increased distribution) adgrl2a<uto63/uto63>; ia49Tg; s843Tg (AB) ZDB-PUB-210929-30
- aggf1 (angiogenic factor with G-patch and FHA domains 1): (absent) la116Tg + MO1-aggf1 ZDB-PUB-121206-18
- ahr2 (aryl hydrocarbon receptor 2): (decreased amount) ahr2<hu3335/hu3335> ZDB-PUB-170818-4
- arhgef2b (Rho/Rac guanine nucleotide exchange factor 2b): (decreased width) WT + CRISPR1-arhgef2b ZDB-PUB-190615-11; (decreased width) WT + CRISPR2-arhgef2b ZDB-PUB-190615-11
- birc2 (baculoviral IAP repeat containing 2): (blood vessel endothelial cell apoptotic) birc2<s805/s805> ZDB-PUB-071016-8
- cald1b (caldesmon 1b): (morphology) WT + MO1-cald1b ZDB-PUB-081105-18
- camsap2b (calmodulin regulated spectrin associated protein family member 2b): (vascular sprouts decreased amount) y1Tg + MO1-camsap2b ZDB-PUB-180317-13
- ccbe1 (collagen and calcium binding EGF domains 1): (lacks parts or has fewer parts of type lymphangiogenic sprout) nz150Tg + MO1-ccbe1 ZDB-PUB-140607-9; (decreased distribution) y1Tg + MO1-ccbe1 ZDB-PUB-170210-6
- cdh5 (cadherin 5): (increased size) cdh5<ubs25/ubs25>; s843Tg ZDB-PUB-190117-8
- cemip2 (cell migration inducing hyaluronidase 2): (endothelial cell decreased amount) cemip2<hu5935/hu5935>; s843Tg ZDB-PUB-170125-2; (endothelial cell decreased distribution) cemip2<hu5935/hu5935>; s843Tg ZDB-PUB-170125-2; (hyaluronic acid increased amount) cemip2<hu5935/hu5935> ZDB-PUB-170125-2
- crip2 (cysteine rich protein 2): (lumen structurally discontinuous) crip2<ouc303/ouc303> (AB) ZDB-PUB-250313-32; (lumen spatial pattern) crip2<ouc303/ouc303> (AB) ZDB-PUB-250313-32; (lumen increased distribution) crip2<ouc303/ouc303> (AB) ZDB-PUB-250313-32; 2 more
- cxxc5a (CXXC finger protein 5a): (endothelial cell apoptotic process increased occurrence) s843Tg + MO4-cxxc5a ZDB-PUB-131119-23; (decreased thickness) s843Tg + MO4-cxxc5a ZDB-PUB-131119-23
- cygb1 (cytoglobin 1): (decreased amount) cygb1<sud20/sud20> (RW) ZDB-PUB-201229-21
- dab2 (DAB adaptor protein 2): (absent) dab2<mu410/mu410> ZDB-PUB-241114-79
- dhx15 (DEAH-box helicase 15): (spatial pattern) dhx15<idb1/idb1>; la116Tg; zf3396Tg ZDB-PUB-211022-4; (increased diameter) dhx15<idb1/idb1>; la116Tg; zf3396Tg ZDB-PUB-211022-4
- dll4 (delta like canonical Notch ligand 4): (lacks parts or has fewer parts of type endothelial tip cell) hu4624Tg + MO4-dll4 ZDB-PUB-091120-46; (morphology) dll4<j16e1/j16e1>; y1Tg ZDB-PUB-070210-29; (morphology) y1Tg + MO3-dll4 ZDB-PUB-070210-29
- dmd (dystrophin): (blood circulation decreased rate of occurrence) dmd<cl100/cl100> ZDB-PUB-201123-10
- dre-mir-462 (microRNA 462): (morphology) WT + MO1-dre-mir-462 ZDB-PUB-181127-30; (increased distribution) WT + MO1-dre-mir-462 ZDB-PUB-181127-30
- dre-mir-731 (microRNA 731): (morphology) WT + MO1-dre-mir-731 ZDB-PUB-181127-30; (increased distribution) WT + MO1-dre-mir-731 ZDB-PUB-181127-30
- egfl7 (EGF like domain multiple 7): (mislocalised dorsally) s843Tg + MO1-egfl7 ZDB-PUB-080226-10; (blood vessel endothelial cell structure) s843Tg + MO1-egfl7 ZDB-PUB-080226-10; (duplicated) s843Tg + MO1-egfl7 ZDB-PUB-080226-10; 2 more
- eng (endoglin): (dilated) eng<ump11/ump11>; ko05Tg; la116Tg (AB) ZDB-PUB-230602-39; (blood cell increased velocity) eng<mu130/mu130> ZDB-PUB-170523-5; (decreased amount) eng<mu130/mu130> ZDB-PUB-170523-5; 5 more
- etsrp (ETS1-related protein): (absent) y1Tg + MO2-etsrp ZDB-PUB-160603-3; (absent) y1Tg + MO1-etsrp + MO2-etsrp ZDB-PUB-100621-20
- f2r (coagulation factor II thrombin receptor): (decreased amount) f2r<zf3742/zf3742> ZDB-PUB-211129-9; (functionality) AB + MO1-f2r ZDB-PUB-120807-40; (functionality) AB + MO3-f2r ZDB-PUB-120807-40; 1 more
- fbn3 (fibrillin 3): (decreased diameter) fbn3<gw1/gw1>; y1Tg ZDB-PUB-081001-6
- fer (fer tyrosine kinase): (anatomical region disorganized) sd2Tg; y7Tg + MO3-fer ZDB-PUB-171124-4
- flt1 (fms related receptor tyrosine kinase 1): (endothelial cell increased amount) flt1<ka601/ka601>; y7Tg ZDB-PUB-170111-3
- flt4 (fms related receptor tyrosine kinase 4): (vascular sprouts absent) flt4<um200/um200> ZDB-PUB-160914-3; (endothelial cell absent) flt4<um200/um200>; y1Tg ZDB-PUB-160914-3; (vascular sprouts absent) flt4<um200/um200>; y1Tg ZDB-PUB-160914-3; 5 more
- frzb (frizzled related protein): (lumen decreased diameter) zf3509Tg + MO4-frzb ZDB-PUB-201128-5
- ftr82 (finTRIM family, member 82): (decreased amount) WT + MO2-ftr82 ZDB-PUB-170119-3
- gipc1 (GIPC PDZ domain containing family, member 1): (vascular sprouts decreased amount) WT + MO1-gipc1 + MO2-gipc1 ZDB-PUB-100719-62; (vascular sprouts absent) y1Tg + MO1-gipc1 ZDB-PUB-100719-62; (vascular sprouts decreased amount) y1Tg + MO1-gipc1 ZDB-PUB-100719-62
- gli2a (GLI family zinc finger 2a): (morphology) gli2a<s406/s406> (TL) ZDB-PUB-070614-17
- grb2b (growth factor receptor bound protein 2b): (sprouting angiogenesis disrupted) grb2b<mu404/mu404>; hu5333Tg; hu7135Tg ZDB-PUB-210309-4; (blood vessel endothelial cell migration decreased occurrence) grb2b<mu404/mu404>; hu5333Tg; hu7135Tg ZDB-PUB-210309-4; (blood vessel endothelial cell decreased amount) grb2b<mu404/mu404>; hu7135Tg ZDB-PUB-210309-4
- heg1 (heart development protein with EGF like domains 1): (nucleate erythrocyte increased amount) heg1<nwc1/nwc1> ZDB-PUB-201120-147
- hey2 (hes related family bHLH transcription factor with YRPW motif 2): (morphology) WT + MO1-hey2 ZDB-PUB-100621-20
- hhex (hematopoietically expressed homeobox): (sprouting angiogenesis disrupted) hhex<s722/s722>; nz101Tg; s843Tg ZDB-PUB-180715-2; (sprouting angiogenesis disrupted) hhex<s722/s722>; nz101Tg ZDB-PUB-180715-2; (decreased amount) hhex<s722/s722> ZDB-PUB-180715-2; 4 more
- hspa12b (heat shock protein family A (Hsp70) member 12B): (central region decreased width) WT + MO1-hspa12b ZDB-PUB-060921-13
- isl2a (ISL LIM homeobox 2a): (blood vessel endothelial cell decreased amount) y7Tg + MO5-isl2a ZDB-PUB-170809-12; (blood vessel endothelial cell decreased amount) isl2a<ca21/ca21>; y7Tg ZDB-PUB-170809-12; (decreased distribution) TL + MO4-isl2a + MO5-isl2a ZDB-PUB-170809-12
- itgb1b (integrin subunit beta 1b): (decreased diameter) itgb1b<mi371/mi371>; y1Tg ZDB-PUB-180829-4; (decreased diameter) la116Tg + MO1-itgb1b ZDB-PUB-150828-8
- jam3b (junctional adhesion molecule 3b): (decreased distribution) jam3b<sa37/sa37> ZDB-PUB-191220-3
- kcnj8 (potassium inwardly rectifying channel subfamily J member 8): (blood decreased velocity) kcnj8<hu11872/+> ZDB-PUB-181026-16
- kdrl (kinase insert domain receptor like): (morphology) kdrl<um19/um19>; y1Tg ZDB-PUB-090310-21
- krit1 (KRIT1 ankyrin repeat containing): (decreased thickness) krit1<t26458/t26458> ZDB-PUB-080515-7; (dilated) krit1<t26458/t26458>; y7Tg ZDB-PUB-080515-7; (endothelial cell increased distribution) krit1<t26458/t26458>; y7Tg ZDB-PUB-080515-7; 3 more
- ldlra (low density lipoprotein receptor a): (fatty) WT + MO1-ldlra ZDB-PUB-140910-2; (vascular endothelium increased permeability) WT + MO1-ldlra ZDB-PUB-140910-2
- med14 (mediator complex subunit 14): (collapsed) med14<s231/s231>; s843Tg ZDB-PUB-070614-17
- meox1 (mesenchyme homeobox 1): (increased diameter) meox1<tm26/tm26> ZDB-PUB-140815-6; (increased diameter) meox1<tm26/tm26>; ci5Tg; y1Tg ZDB-PUB-140815-6; (increased diameter) meox1<tm26/tm26>; y1Tg ZDB-PUB-140815-6
- mib1 (MIB E3 ubiquitin protein ligase 1): (disorganized) mib1<ta52b/ta52b> ZDB-PUB-011010-4
- mios (missing oocyte, meiosis regulator, homolog (Drosophila)): (decreased amount) sd2Tg; y1Tg + MO1-mios ZDB-PUB-230228-31; (hypoplastic) sd2Tg; y1Tg + MO1-mios ZDB-PUB-230228-31
- mir126a (microRNA 126a): (vascular sprouts decreased distribution) TU + MO1-mir126a ZDB-PUB-161030-17; (lymphangiogenic sprout absent) y1Tg + MO1-mir126a ZDB-PUB-161030-17; (lymphangiogenic sprout decreased amount) y1Tg + MO1-mir126a ZDB-PUB-161030-17
- mt2 (metallothionein 2): (endothelial cell decreased amount) s843Tg + MO2-mt2 ZDB-PUB-150723-4; (endothelial cell decreased amount) s843Tg + MO1-mt2 ZDB-PUB-150723-4
- mtmr8 (myotubularin related protein 8): (increased diameter) AB + MO1-mtmr8 ZDB-PUB-100910-31
- mts: (duplicated) mts<s233/s233>; s843Tg ZDB-PUB-070614-17
- nova2 (NOVA alternative splicing regulator 2): (nucleus elliptic) nova2<uq14bh/uq14bh>; nz101Tg; y7Tg ZDB-PUB-190425-6
- npnta (nephronectin a): (sprouting angiogenesis decreased frequency) y1Tg + MO2-npnta (AB) ZDB-PUB-250124-3; (sprouting angiogenesis decreased frequency) npnta<ari3/ari3>; ci1Tg (AB) ZDB-PUB-250124-3
- nr2f1b (nuclear receptor subfamily 2, group F, member 1b): (endothelial cell decreased amount) y7Tg + MO4-nr2f1b ZDB-PUB-151119-11; (decreased amount) la116Tg + MO4-nr2f1b ZDB-PUB-151119-11
- nr2f2 (nuclear receptor subfamily 2, group F, member 2): (venous blood vessel development process quality) EKW + MO1-nr2f2 ZDB-PUB-140513-214
- ntn4 (netrin 4): (broken) y1Tg + MO1-ntn4 ZDB-PUB-120105-64; (broken) y1Tg + MO2-ntn4 ZDB-PUB-120105-64
- pank2 (pantothenate kinase 2): (decreased distribution) AB + MO1-pank2 ZDB-PUB-151019-5
- phactr1 (phosphatase and actin regulator 1): (dilated) s843Tg + MO1-phactr1 ZDB-PUB-161030-6
- plcg1 (phospholipase C, gamma 1): (unlumenized) plcg1<m582/m582> (AB) ZDB-PUB-050711-7; (morphology) plcg1<y16/y16>; y1Tg ZDB-PUB-090310-21; (aplastic) plcg1<y18/y18> ZDB-PUB-090310-21; 1 more
- ppfia3 (PTPRF interacting protein alpha 3): (anatomical margin shape) s843Tg + MO1-ppfia3 ZDB-PUB-161124-16
- psn: (increased diameter) psn<s634/s634>; s843Tg ZDB-PUB-070614-17
- ptger3 (prostaglandin E receptor 3 (subtype EP3)): (decreased amount) WT + MO1-ptger3 ZDB-PUB-190523-3
- ptprja (protein tyrosine phosphatase receptor type Ja): (increased accumulation blood) AB/TL + MO1-ptprja ZDB-PUB-081008-14
- rasip1 (Ras interacting protein 1): (structure) s843Tg; sd2Tg + MO1-rasip1 + MO4-tp53 ZDB-PUB-130807-5
- rbm24a (RNA binding motif protein 24a): (increased thickness) zn1Tg + MO1-rbm24a ZDB-PUB-111027-38
- rbm24b (RNA binding motif protein 24b): (absent) zn1Tg + MO1-rbm24b ZDB-PUB-111027-38
- s1pr1 (sphingosine-1-phosphate receptor 1): (endothelial cell decreased amount) s896Tg; ubs1Tg + MO2-s1pr1 ZDB-PUB-121220-12
- sec14l8 (SEC14-like lipid binding 8): (endothelial tube lumen extension decreased occurrence) s843Tg + MO3-sec14l8 ZDB-PUB-190410-5; (decreased diameter) s843Tg + MO3-sec14l8 ZDB-PUB-190410-5; (endothelial tube lumen extension decreased occurrence) s843Tg + MO2-sec14l8 ZDB-PUB-190410-5; 3 more
- serpinc1 (serpin peptidase inhibitor, clade C (antithrombin), member 1): (blood coagulation, fibrin clot formation increased occurrence) serpinc1<zf548/zf548> ZDB-PUB-140507-1
- sh3gl3b (SH3-domain GRB2-like 3b): (increased diameter) zn1Tg + MO1-sh3gl3b ZDB-PUB-090330-6
- slc16a2 (solute carrier family 16 member 2): (increased amount) AB + MO5-slc16a2 ZDB-PUB-171204-35
- slc2a1a (solute carrier family 2 member 1a): (malformed) zf565Tg + MO3-slc2a1a ZDB-PUB-141112-7
- smad2 (SMAD family member 2): (morphology) la116Tg + MO1-smad2 (AB) ZDB-PUB-070303-21
- smyd3 (SET and MYND domain containing 3): (increased amount) AB + MO1-smyd3 ZDB-PUB-210603-22
- snrkb (SNF related kinase b): (blood vessel endothelial cell decreased amount) WT + MO1-snrkb ZDB-PUB-080902-5
- sox18 (SRY-box transcription factor 18): (vascular sprouts decreased amount) y1Tg + MO7-sox18 ZDB-PUB-130408-15; (increased amount) sox18<sa12315/sa12315>; nz101Tg ZDB-PUB-231002-148; (blood vessel endothelium decreased amount) s843Tg; um13Tg + MO1-sox18 ZDB-PUB-140108-18; 3 more
- sox7 (SRY-box transcription factor 7): (blood vessel endothelium decreased amount) s843Tg; um13Tg + MO1-sox7 ZDB-PUB-140108-18
- svep1 (sushi, von Willebrand factor type A, EGF and pentraxin domain containing 1): (vascular sprouts decreased amount) svep1<hu4767/hu4767>; hu5333Tg; y1Tg ZDB-PUB-170210-6
- tie1 (tyrosine kinase with immunoglobulin-like and EGF-like domains 1): (has fewer parts of type posterior cardinal vein blood vessel endothelial cell) tie1<bns208/bns208>; y7Tg ZDB-PUB-201002-150
- tln1 (talin 1): (decreased diameter) tln1<f102k/f102k>; la116Tg ZDB-PUB-150828-8
- tnnt2a (troponin T type 2a (cardiac)): (unlumenized) WT + MO1-tnnt2a ZDB-PUB-091023-30
- tspan18a (tetraspanin 18a): (increased distribution) y1Tg + MO2-tspan18a (TU) ZDB-PUB-200724-5
- ubiad1 (UbiA prenyltransferase domain containing 1): (lacks parts or has fewer parts of type blood vessel endothelial cell) ubiad1<bns31131/bns31131>; s843Tg ZDB-PUB-130213-4; (lacks parts or has fewer parts of type blood vessel endothelial cell) ubiad1<s847/s847>; s843Tg ZDB-PUB-130213-4
- vash1 (vasohibin 1): (endothelial cell mislocalised) y7Tg + MO1-vash1 ZDB-PUB-210207-16
- vegfaa (vascular endothelial growth factor Aa): (blood vessel endothelial cell increased amount) vegfaa<zf1090/zf1090>; s843Tg ZDB-PUB-171019-22
- vegfc (vascular endothelial growth factor c): (lacks parts or has fewer parts of type lymphangiogenic sprout) nz150Tg + MO3-vegfc ZDB-PUB-140607-9; (vascular sprouts decreased amount) y1Tg + MO2-vegfc ZDB-PUB-130408-15; (decreased distribution) vegfc<hu6410/hu6410>; y1Tg ZDB-PUB-170210-6
- vezf1b (vascular endothelial zinc finger 1b): (decreased distance dorsal aorta) WT + MO3-vezf1b ZDB-PUB-200109-4
- wnt5b (wingless-type MMTV integration site family, member 5b): (vascular lymphangioblast decreased amount) nim5Tg; y7Tg + MO1-wnt5b ZDB-PUB-150521-5
